Organism: Sus scrofa
Source: Gene Ontology annotations
Aspect: biological process
Evidence codes: IBA biological aspect of ancestor; IEA electronic annotation

Genes annotated directly (2):
- HSD17B10 (hydroxysteroid 17-beta dehydrogenase 10): involved in, IBA; IEA
- AKR1D1 (aldo-keto reductase family 1 member D1): involved in, IBA; IEA

Genes annotated directly: involved in, IEA (9):
- CYP19A1 (cytochrome P450 family 19 subfamily A member 1)
- CYP19A2 (cytochrome P450 19A2)
- HSD17B7 (hydroxysteroid 17-beta dehydrogenase 7)
- HSD17B2 (hydroxysteroid 17-beta dehydrogenase 2)
- HSD17B4 (hydroxysteroid 17-beta dehydrogenase 4)
- LOC403333 (cytochrome P450 family 19 subfamily A member 1)
- CHST10 (carbohydrate sulfotransferase 10)
- SRD5A2 (steroid 5 alpha-reductase 2)
- DHRS9 (dehydrogenase/reductase 9)

Further genes annotated to more specific terms (6):
CYP17A1, HSD17B11, HSD17B3, MED1, SPP1, SRD5A1

GO term: androgen metabolic process
The chemical reactions and pathways involving androgens, C19 steroid hormones that can stimulate the development of male sexual characteristics.
Identifier: GO:0008209
Synonyms: androgen metabolism
Parent terms: is a steroid metabolic process; is a hormone metabolic process
Child terms with annotated genes: androgen biosynthetic process (5); androgen catabolic process (2)
